SHMT2
Homo sapiens, miEAA, miRTarBase mature

microRNAs (35):
- hsa-miR-4428
- hsa-miR-6780b-5p
- hsa-miR-4725-3p
- hsa-miR-6732-5p
- hsa-miR-3136-3p
- hsa-miR-423-3p
- hsa-miR-124-3p
- hsa-miR-4265
- hsa-miR-8081
- hsa-miR-7114-5p
- hsa-miR-4271
- hsa-miR-4716-3p
- hsa-miR-92a-3p
- hsa-miR-940
- hsa-miR-6794-5p
- hsa-miR-4726-3p
- hsa-miR-615-3p
- hsa-miR-4296
- hsa-miR-2861
- hsa-miR-937-5p
- hsa-let-7a-5p
- hsa-miR-4322
- hsa-miR-5192
- hsa-miR-924
- hsa-miR-627-5p
- hsa-miR-186-5p
- hsa-miR-5196-5p
- hsa-miR-134-3p
- hsa-miR-7155-3p
- hsa-miR-625-5p
- hsa-miR-6805-5p
- hsa-miR-193b-3p
- hsa-miR-4533
- hsa-miR-4747-5p
- hsa-miR-4278
